Phenotype: normal rate of actin cable retrograde transport
Species: Schizosaccharomyces pombe
Database: PomBase single-locus phenotype annotations
Description: A cellular process phenotype observed in the vegetative growth phase of the life cycle in which the rate, or speed, of actin cable retrograde transport is normal (i.e. indistinguishable from wild type). The process results in arrangement of actin cables from the periphery toward the interior of the cell. Actin cables are parallel actin filament bundles nucleated by formin, and are the most common form of actin filament bundles found in yeasts.
Identifier: FYPO:0002443
Synonyms: normal rate of actin cable retrograde transport during vegetative growth; normal rate of formin-nucleated actin cable retrograde flow; normal rate of formin-nucleated actin cable retrograde transport
Parent terms: is a normal actin cytoskeleton organization

Genes whose perturbation gives this phenotype (1):
- myo51 (myosin type V): myo51delta-tail (partial_amino_acid_deletion, Not assayed or wild type, microscopy) PMID:23051734
